Disease: Phosphate Diabetes
Species: Homo sapiens
Database: DisGeNET, all sources
UMLS: C0282201
Class: Disease or Syndrome

Score 0.1 to 0.3 (31):
PTH FGF23 DMP1 HNF4A ENPP1 ALDOB ATP7B CASR CLCN5 COX6B1 COX8A COX10 CTNS EHHADH MEN1 MT-TN MT-TS1 OCRL PTH1R SCO1 SLC2A2 SLC34A1 GCM2 NHERF1 FASTKD2
TACO1 CDC73 COA8 COX14 COX20 PET100

Score below 0.1, mostly text-mined (20):
KL, FGFR1, ACTB, ACTG1, B2M, BGLAP, FGF1, FGFR4, GH1, PHEX, MAPK3, SFRP4, TCF21, UCHL1, PER2, ANKH, CORO7, TRPM6, SLC34A3, POTEF
